Organism: Homo sapiens
Source: miEAA, GO Annotations indirect mature

microRNAs (79):
- hsa-miR-6747-3p
- hsa-miR-20a-5p
- hsa-miR-6744-3p
- hsa-miR-182-5p
- hsa-miR-1470
- hsa-miR-4795-5p
- hsa-miR-619-5p
- hsa-miR-3616-5p
- hsa-miR-6772-3p
- hsa-miR-153-5p
- hsa-miR-17-5p
- hsa-miR-512-3p
- hsa-miR-146a-5p
- hsa-miR-519b-3p
- hsa-miR-193b-3p
- hsa-miR-520b-3p
- hsa-miR-579-3p
- hsa-miR-302a-3p
- hsa-miR-573
- hsa-miR-520h
- hsa-miR-519a-3p
- hsa-miR-519d-3p
- hsa-miR-4667-3p
- hsa-miR-5193
- hsa-miR-3908
- hsa-miR-520a-3p
- hsa-miR-526b-3p
- hsa-miR-4448
- hsa-miR-93-5p
- hsa-miR-122-3p
- hsa-miR-4722-3p
- hsa-miR-302b-3p
- hsa-miR-6878-3p
- hsa-miR-1247-3p
- hsa-miR-106a-5p
- hsa-miR-20b-5p
- hsa-miR-6727-3p
- hsa-miR-6506-5p
- hsa-miR-106b-5p
- hsa-miR-212-5p
- hsa-miR-5696
- hsa-miR-1298-5p
- hsa-miR-580-5p
- hsa-miR-519c-3p
- hsa-miR-5089-5p
- hsa-miR-520c-3p
- hsa-miR-302e
- hsa-miR-3671
- hsa-miR-4731-5p
- hsa-miR-335-3p
- hsa-miR-3938
- hsa-miR-3120-3p
- hsa-miR-1250-3p
- hsa-miR-205-3p
- hsa-miR-1976
- hsa-miR-889-3p
- hsa-miR-302d-3p
- hsa-miR-5589-5p
- hsa-miR-130b-5p
- hsa-miR-6504-3p
- hsa-miR-373-3p
- hsa-miR-642a-5p
- hsa-miR-607
- hsa-miR-372-3p
- hsa-miR-877-3p
- hsa-miR-520g-3p
- hsa-miR-664b-3p
- hsa-miR-150-5p
- hsa-miR-6802-3p
- hsa-miR-192-5p
- hsa-miR-186-3p
- hsa-miR-4268
- hsa-miR-6881-3p
- hsa-miR-7151-3p
- hsa-miR-520e-3p
- hsa-miR-520d-3p
- hsa-miR-4803
- hsa-miR-4757-5p
- hsa-miR-302c-3p

microRNA set: FANCM-MHF complex (GO:0071821)
